ERVK3-1 (Homo sapiens): relations recorded in curated interaction databases

ERVK3-1 interacts with CEP135 (BioGRID) [PMID 26638075]; CEP170 (BioGRID) [PMID 26638075]; NINL (BioGRID) [PMID 26638075]; RIGI (BioGRID) [PMID 32513696]; STIL (BioGRID) [PMID 26638075].